Organism: Homo sapiens
Source: Enrichr library ARCHS4 TFs Coexp
Set type: genes whose expression correlates most with the named gene across public RNA-seq samples
Resource: http://amp.pharm.mssm.edu/archs4

Genes (299):
STAG3L3, TCN1, TRMT61A, HOXB13, AC006539.3, DUS3L, CTNNBL1, SLC39A3, MINPP1, HSH2D, STXBP2, RNF220, RAB37, PTGES2, MAN2A2, TRABD, C2orf68, PPAN, SPG21, IDH2, VAC14, ST8SIA6, IGHJ3, ADGRG5, ARL6IP4,
PRAC1, NKX3-1, KCNH2, RHOT2, CDK6, ULK3, NFE2, ME3, RP4-758J24.4, CD34, INPP5K, PIK3R6, WDR24, MAPK14, NAA80, SPN, SPON2, OCM, HTR1DP1, SETDB1, POLD2, CEP68, SLC45A3, CBFA2T3, TMED9,
CLC, SEC14L1P1, PTGS1, SERPINB6, CD82, CRYGD, AKAP8L, MACROH2A1, UBA7, HTRA2, COMMD7, ARHGDIB, LMO2, PTPN7, NHLRC1, CENPT, ZFYVE27, FCHO1, TALDO1, AR, ABCC1, KLK2, SERPINB1, RP11-420K14.2, FUS,
RPUSD1, GUCY1A1, ARAF, HOXA10, CPXM1, RNF130, TM7SF3, CAT, TPST2, RP11-420K14.3, MYO15B, ZBTB42, RILP, SEPTIN6, PRSS57, TSPAN32, ZFP36L2, SHKBP1, TAL1, HDC, PEAK3, PRSS21, NOXA1, FARSA, CAPN1,
YIF1B, INPP5D, HMG20B, NAPRT, TMED1, AC013429.5, TUBGCP4, P2RX1, AC003005.4, WRNIP1, SNAI3, CLDN20, ZNF521, RAVER1, RP11-488L18.3, THOC6, INKA1, FLI1, FES, MPP1, GATA1, GP1BB, CPA3, MAF1, CCS,
TRAPPC6A, RFLNB, ATP10D, PEX10, C3orf80, TRGV9, CCDC28A, GNA15, RIPOR3, TMEM91, AK2, ZBTB45, PLCB2, CREB3L4, H1-0, MRPS18AP1, AC010970.2, IGHJ2P, RARRES2P2, PRICKLE3, CPSF1, EHMT2, AFF1, CGREF1, MPG,
TMEM43, SART1, ELF1, ETS2, MBOAT7, GFI1B, EGFL7, IRF5, RP11-329A14.1, C1QBP, TBC1D19, FAM30B, SUMO3, ARHGAP6, YDJC, SPNS1, PRKCQ, VMA22, STAT5A, NINJ2, SLC40A1, CHST13, ERG, HPGDS, TBC1D13,
NMI, DPP7, CLEC11A, OGFOD2, RUNX1, KEAP1, UNC45A, RARRES2P4, SRSF9, H2BC20P, MARK2, RP11-252P18.1, LINGO3, RHEX, PNPLA1, SF3B2, FERMT3, REXO4, NELFB, LAGE3, SLC17A9, HCG9P5, VPS26B, PKN1, ZNF385B,
NRROS, ORAI1, PSTPIP2, ANGPT1, AMZ2P2, SPSB3, RAB8A, FPGS, ICAM4, TPSAB1, SCARF1, MED16, MPL, RP11-476B13.2, TESPA1, DEF6, MYB, USP20, STING1, TOMM40, TRMT2A, SRRT, H2BC19P, PCNT, HOXA9,
EMID1, C21orf58, NUMA1, SNRNP70, HHEX, SLC25A6, AF146191.1, RALY, NT5C, RP11-797H7.1, TLCD3A, MEN1, FAM117A, CASP6, FAM30C, RASSF1, AP1B1P1, ITGA2B, PIM1, LIMD2, UNC13D, ELMO1, RHOG, GSDMD, AC004985.12,
DYTN, IL4, TBXAS1, TRIM74, IQGAP2, TAGLN2, SPDYE21, ACCS, STUB1, OSM, TACC3, LIG1, PHF12, FOXA1, CCDC85B, PTPN6, RNASE2, NDUFV1, CIZ1, TTLL12, SLBP, DGKZP1, MYC, RP11-346J10.2, INSRR,
ARMH1, BTK, TDRD1, MFNG, ARMC6, COL5A3, CYTL1, PDLIM1P4, RP11-29O13.1, ACADVL, INTS11, ORAI2, LYL1, COMT, VWA2, ACP3, BORCS6, TP53I13, LAMTOR1, GMPR, NCF4, RFX5, RPL29, PLEK

Gene list: GATA2 human tf ARCHS4 coexpression
